MAP3K5 (mitogen-activated protein kinase kinase kinase 5)
Homo sapiens, KEA3, PhosphoSitePlus 2021 library

Content: substrates from PhosphoSitePlus

Substrates (13):
CDKN1A DAXX MAP2K3 MAP2K4 MAP2K6 MAP3K5 MAPK14 MAPK8 MAPRE1 PDPK1 SIAH1 STRAP ZNF622
